STIM1
Homo sapiens, Harmonizome dataset Pathway Commons Protein-Protein Interactions

stromal interaction molecule 1. This gene encodes a type 1 transmembrane protein that mediates Ca2+ influx after depletion of intracellular Ca2+ stores by gating of store-operated Ca2+ influx channels (SOCs). It is one of several genes located in the imprinted gene domain of 11p15.5, an important tumor-suppressor gene region. Alterations in this region have been associated with the Beckwith-Wiedemann syndrome, Wilms tumor, rhabdomyosarcoma, adrenocrotical carcinoma, and lung, ovarian, and breast cancer. This gene may play a role in malignancies and disease that involve this region, as well as early hematopoiesis, by mediating attachment to stromal cells. Mutations in this gene are associated with fatal classic Kaposi sarcoma, immunodeficiency due to defects in store-operated calcium entry (SOCE) in fibroblasts, ectodermal dysplasia and tubular aggregate myopathy. This gene is oriented in a head-to-tail configuration with the ribonucleotide reductase 1 gene (RRM1), with the 3' end of this gene situated 1.6 kb from the 5' end of the RRM1 gene. Alternative splicing of this gene results in multiple transcript variants. [provided by RefSeq, May 2013] (NCBI Entrez Gene Database, 6786)

Link: http://www.ncbi.nlm.nih.gov/gene/6786
Set type: interacting protein
Association: protein-protein associations from low-throughput or high-throughput protein-protein interaction data
Measurement: association by data aggregation

Genes (147):
- ACTN2 (actinin alpha 2)
- NFATC1 (nuclear factor of activated T cells 1)
- ACTG2 (actin gamma 2, smooth muscle)
- CAMK2G (calcium/calmodulin dependent protein kinase II gamma)
- PRKAG2 (protein kinase AMP-activated non-catalytic subunit gamma 2)
- GRIN2B (glutamate ionotropic receptor NMDA type subunit 2B)
- AKAP9 (A-kinase anchoring protein 9)
- RASGRF1 (Ras protein specific guanine nucleotide releasing factor 1)
- TNNI1 (troponin I1, slow skeletal type)
- SEPTIN11 (septin 11)
- ORAI2 (ORAI calcium release-activated calcium modulator 2)
- TPM2 (tropomyosin 2)
- TLN1 (talin 1)
- ITPR1 (inositol 1,4,5-trisphosphate receptor type 1)
- PYGL (glycogen phosphorylase L)
- PXN (paxillin)
- GRIN2D (glutamate ionotropic receptor NMDA type subunit 2D)
- SORBS1 (sorbin and SH3 domain containing 1)
- ITPR3 (inositol 1,4,5-trisphosphate receptor type 3)
- ITGB5 (integrin subunit beta 5)
- CAT (catalase)
- TNNI3 (troponin I3, cardiac type)
- UNC13B (unc-13 homolog B)
- CAMK2A (calcium/calmodulin dependent protein kinase II alpha)
- ATP2C1 (ATPase secretory pathway Ca2+ transporting 1)
- STXBP1 (syntaxin binding protein 1)
- TSPOAP1 (TSPO associated protein 1)
- ACTN3 (actinin alpha 3)
- SNAP25 (synaptosome associated protein 25)
- PLA2G4A (phospholipase A2 group IVA)
- GRIN2A (glutamate ionotropic receptor NMDA type subunit 2A)
- PRKAA1 (protein kinase AMP-activated catalytic subunit alpha 1)
- MYL12B (myosin light chain 12B)
- TPM3 (tropomyosin 3)
- CPLX1 (complexin 1)
- RASGRP2 (RAS guanyl releasing protein 2)
- CALD1 (caldesmon 1)
- STX1A (syntaxin 1A)
- ITGA1 (integrin subunit alpha 1)
- ORAI1 (ORAI calcium release-activated calcium modulator 1)
- CAV1 (caveolin 1)
- RASGRP4 (RAS guanyl releasing protein 4)
- PIK3CG (phosphatidylinositol-4,5-bisphosphate 3-kinase catalytic subunit gamma)
- MYH11 (myosin heavy chain 11)
- MYBPC3 (myosin binding protein C3)
- SF1 (splicing factor 1)
- TNNT2 (troponin T2, cardiac type)
- PYGB (glycogen phosphorylase B)
- NFATC3 (nuclear factor of activated T cells 3)
- MAP3K6 (mitogen-activated protein kinase kinase kinase 6)
- MYL3 (myosin light chain 3)
- MYL2 (myosin light chain 2)
- MYL1 (myosin light chain 1)
- RHO (rhodopsin)
- RAB3A (RAB3A, member RAS oncogene family)
- MYH6 (myosin heavy chain 6)
- ULK1 (unc-51 like autophagy activating kinase 1)
- AMOT (angiomotin)
- CEP170B (centrosomal protein 170B)
- DLG4 (discs large MAGUK scaffold protein 4)
- PRKAA2 (protein kinase AMP-activated catalytic subunit alpha 2)
- PRKCB (protein kinase C beta)
- PRKCZ (protein kinase C zeta)
- GRIN2C (glutamate ionotropic receptor NMDA type subunit 2C)
- SMC1A (structural maintenance of chromosomes 1A)
- TNNT1 (troponin T1, slow skeletal type)
- PPFIA3 (PPFI scaffold protein A3)
- MLF2 (myeloid leukemia factor 2)
- VAMP2 (vesicle associated membrane protein 2)
- VCL (vinculin)
- MYL6B (myosin light chain 6B)
- RB1CC1 (RB1 inducible coiled-coil 1)
- ATP2B4 (ATPase plasma membrane Ca2+ transporting 4)
- PDIA3 (protein disulfide isomerase family A member 3)
- MYL6 (myosin light chain 6)
- PPFIA1 (PPFI scaffold protein A1)
- PPFIA4 (PPFI scaffold protein A4)
- MAPK1 (mitogen-activated protein kinase 1)
- PPFIA2 (PPFI scaffold protein A2)
- TNNC2 (troponin C2, fast skeletal type)
- PRKAB2 (protein kinase AMP-activated non-catalytic subunit beta 2)
- LMOD1 (leiomodin 1)
- DFFA (DNA fragmentation factor subunit alpha)
- TPM1 (tropomyosin 1)
- TNNT3 (troponin T3, fast skeletal type)
- SYT5 (synaptotagmin 5)
- MYL9 (myosin light chain 9)
- MYBPC1 (myosin binding protein C1)
- GFPT1 (glutamine--fructose-6-phosphate transaminase 1)
- GYG1 (glycogenin 1)
- RASGRF2 (Ras protein specific guanine nucleotide releasing factor 2)
- CALM1 (calmodulin 1)
- PYGM (glycogen phosphorylase, muscle associated)
- MYH8 (myosin heavy chain 8)
- GRIN1 (glutamate ionotropic receptor NMDA type subunit 1)
- TCAP (titin-cap)
- TTN (titin)
- NEB (nebulin)
- ORAI3 (ORAI calcium release-activated calcium modulator 3)
- CDK1 (cyclin dependent kinase 1)
- RASGRP1 (RAS guanyl releasing protein 1)
- SEC22B (SEC22 homolog B, vesicle trafficking protein)
- MAP3K5 (mitogen-activated protein kinase kinase kinase 5)
- FNIP1 (folliculin interacting protein 1)
- ITPR2 (inositol 1,4,5-trisphosphate receptor type 2)
- ACTA2 (actin alpha 2, smooth muscle)
- PPP3CA (protein phosphatase 3 catalytic subunit alpha)
- SUMO1 (small ubiquitin like modifier 1)
- PRKCD (protein kinase C delta)
- CNGA1 (cyclic nucleotide gated channel subunit alpha 1)
- RIMS1 (regulating synaptic membrane exocytosis 1)
- UBC (ubiquitin C)
- SYT1 (synaptotagmin 1)
- FLCN (folliculin)
- BAIAP2L1 (BAR/IMD domain containing adaptor protein 2 like 1)
- CNGB1 (cyclic nucleotide gated channel subunit beta 1)
- CAMK2B (calcium/calmodulin dependent protein kinase II beta)
- PARS2 (prolyl-tRNA synthetase 2, mitochondrial)
- NFATC2 (nuclear factor of activated T cells 2)
- S100A16 (S100 calcium binding protein A16)
- SH3PXD2A (SH3 and PX domains 2A)
- MAST3 (microtubule associated serine/threonine kinase 3)
- MAPRE1 (microtubule associated protein RP/EB family member 1)
- DES (desmin)
- NEFL (neurofilament light chain)
- TRPC1 (transient receptor potential cation channel subfamily C member 1)
- STIM2 (stromal interaction molecule 2)
- SORBS3 (sorbin and SH3 domain containing 3)
- TMOD1 (tropomodulin 1)
- NEDD8 (NEDD8 ubiquitin like modifier)
- PPP3CB (protein phosphatase 3 catalytic subunit beta)
- MYBPC2 (myosin binding protein C2)
- VIM (vimentin)
- MYH3 (myosin heavy chain 3)
- MYL4 (myosin light chain 4)
- PRKCA (protein kinase C alpha)
- AGL (amylo-alpha-1,6-glucosidase and 4-alpha-glucanotransferase)
- HNF4A (hepatocyte nuclear factor 4 alpha)
- TNNI2 (troponin I2, fast skeletal type)
- GYS1 (glycogen synthase 1)
- TPM4 (tropomyosin 4)
- PRKAG1 (protein kinase AMP-activated non-catalytic subunit gamma 1)
- DMD (dystrophin)
- CAMK2D (calcium/calmodulin dependent protein kinase II delta)
- SLC17A7 (solute carrier family 17 member 7)
- TNNC1 (troponin C1, slow skeletal and cardiac type)
- PPP3R1 (protein phosphatase 3 regulatory subunit B, alpha)
